DIS3
Homo sapiens, Enrichr library BioPlex 2017

Set type: proteins that physically interact with the named protein or belong to its complex
Resource: http://bioplex.hms.harvard.edu/

Genes (17):
C1D CYP1A1 DCX DLX4 EID3 FGB GAS2L1 GTF2E2 IQCF1 MUS81 NELFE RBM23 SERPINB2 SNRNP27 SSBP3 YJU2 ZNF212
